Organism: Schizosaccharomyces pombe
Source: PomBase single-locus phenotype annotations

Genes whose perturbation gives this phenotype (2):
- klp5 (kinesin-8 family plus-end directed microtubule motor Klp5): klp5delta (deletion, microscopy) PMID:27146110
- klp6 (kinesin-8 family plus-end directed microtubule motor Klp6): klp6delta (deletion, microscopy) PMID:27146110

Phenotype: incomplete mitotic metaphase chromosome recapture
A cellular process phenotype observed in the vegetative growth phase of the life cycle in which mitotic metaphase chromosome recapture does not proceed until the kinetochore has moved all the way to the spindle pole body (SPB), but kinetochores instead pause abnormally near the SPB.
Identifier: FYPO:0006039
Synonyms: incomplete chromosome recapture during mitosis; incomplete chromosome recapture during mitotic metaphase; incomplete kinetochore retrieval in mitotic metaphase; incomplete metaphase chromosome retrieval to the spindle pole body; incomplete mitotic metaphase chromosome recapture during vegetative growth; incomplete mitotic metaphase kinetochore retrieval
Parent terms: is a abnormal mitotic metaphase chromosome recapture
